Relations of Homo sapiens TMEM59L in MSigDB transcription factor motif sets, through Pathway Commons

TMEM59L has its expression controlled by ARNT; ATF2; ATF3; CREB1; E2F1; E4F1; EBF2; EN1; ETS2; GTF3A; JUN; MAX; MSX1; MYC; OR5I1; SP1; SPI1; STAT1; STAT2; STAT4; STAT6; TAL1; TCF3; TCF4; ZBTB18.